# AT3G09735 binding targets

Organism: Arabidopsis thaliana
Source: Plant Cistrome DAP-seq (O'Malley et al. 2016)
Assay: DAP-seq on native, methylated leaf genomic DNA
Peaks: 7818
Target rule: peak summit from 1,000 bp upstream to 200 bp downstream of the gene start

Genes with a peak near their start (2224):
TED6, AT2G18180, TIL, RHL2, AT5G15660, AT3G55900, ARPC4, BGLU18, BGLU7, AT1G07400, AT5G19130, KTI1, U2AF35B, AT5G18470, G6PD6, OCT6, WHY1, DAR6, EDA14, AT5G55450, AT4G08270, AT2G32140, AT5G03930, AT5G62200, AT2G25355,
AT5G42170, AT1G79060, AT1G44414, PUX5, LWD2, AT1G23910, CW7, AT2G44130, AT5G58420, AT2G40290, AT5G02830, ACI1, AT3G18580, CNBT1, AT5G47060, AT5G61340, UBL5, D2HGDH, AT1G67470, AT1G48180, AT3G49330, AT1G13160, AT2G12557, AT2G20930, PMSR4,
AT3G48237, PMZ, AT1G19530, AT5G11340, AT3G43740, KAT2, UGT84A3, LCL1, AT5G08415, GAPC1, AT1G04570, AT2G42770, HIT1, STY2, FIB1, AT1G67910, AT4G25692, AT1G29030, AT2G45180, AT1G54850, AT1G24420, FNR1, AT1G17330, DTX1, AT1G77500,
PPC2, AT3G06105, AT1G69330, AT1G33490, AT2G16210, SGP2, PKT3, AT3G17130, AT3G45242, AT4G38552, WEB1, AT3G60180, APX1, AT1G06750, AT5G06570, GFA2, AT5G50340, AT1G56300, AT3G60972, AT5G18475, GC1, CLPB4, AT5G63070, AT3G17770, BUD2,
UXS3, AT3G14200, AT4G08960, AT3G56590, ENODL7, AT3G19300, SHB1, AT4G13615, AT1G31080, ATERDJ3A, HMA2, PSBO2, AT5G47160, EMB3136, AT2G27900, AT3G29095, SCI1, DSEL, CPZ, AT4G19650, AT5G25280, AGP19, AT4G37660, MOT1, SPX2,
ACR9, PSAF, MCM5, AT4G31805, AT5G64950, MIR828, AT1G78400, AT1G06070, AT1G71470, AT5G22390, APX2, RCA, AT3G55910, iPGAM2, AT1G49790, AT1G26300, AGO2, AT5G66755, ZFP2, SCL33, AT2G29600, AT5G03900, AT4G26990, AT1G67000, CXXS2,
PTEN1, nMAT1, AT1G64490, VPS46.2, AT5G53310, SKS1, AT3G25011, AT3G56550, SDT, AT5G54940, AT1G63660, AT2G19310, FER2, AT4G01020, AT1G27135, AT3G07150, AT1G19290, AT5G45170, MST1, NRT1:2, PCNA1, AT2G18630, ARI16, AT4G39300, RPN12a,
PARG2, CHX2, AT5G11027, AT3G61340, AT2G40360, AT5G64180, AT1G08110, AT5G61830, AT5G12110, AT5G58480, CAD3, AT4G28820, DDI1, SCRL4, AT1G02740, MAC5B, AT4G15420, PREP2, PPDK, AT4G10330, IDH-V, VAMP724, ABP1, AT1G23030, MES12,
AT5G63710, HSF4, AT3G19120, AT4G14370, CYCD3;1, AT1G69250, SDG37, HD2C, AT1G80520, AT1G57830, AT1G19400, AT4G09300, UBQ1, ABCG34, AT3G60300, ACHT4, SDR1, AT2G20940, RALFL17, AT5G13200, QWRF9, AT2G25300, AT3G48900, AT4G39363, AT1G77570,
AT3G19615, CYP72A8, ATCSLB05, AT5G64400, AT5G18037, MIR826a, AT5G39800, AT5G50220, AT2G43560, AT1G21651, NHX2, CDC48B, AT3G59740, SRF6, AT1G30070, AT2G17036, TIP, AT2G21510, PNP-A, AT5G66090, AT5G15500, AT1G64295, SCRL25, AT4G28740, AT1G51035,
SPDS3, AT2G34040, AT5G11330, TCH3, TGA6, MTM1, CSDP1, AT1G71520, AT5G57250, AT3G57220, AT5G52901, AT4G17740, SEC22, ESL1, AT5G03705, AT1G55680, AT1G54380, OBF5, AT3G27930, AT1G78150, PEX11C, AT1G73750, AT3G46390, AT2G21810, AT5G43660,
AT3G26340, TLP8, AT4G26390, AT1G45000, AT3G53830, AT1G61640, AGP12, UBQ10, PUM14, AT1G14205, BSM, AT3G58960, AT1G51020, AT2G37800, THA2, AT1G66300, HPA1, JAZ10, AT5G65480, AT1G48570, GER1, AT3G08600, MCD1, RPN1B, MIR156h,
AT3G13230, AT4G04957, AT2G03810, NTMC2T5.2, AT3G10250, AT4G21105, NAC076, AKR2, LATE, ckl4, AT2G47740, AT2G27200, EMB2219, AT4G15930, SAR1, AT4G39880, AT3G10020, TMN7, IQD31, AT2G42940, ABCB11, AT4G34560, AT4G35810, PARC6, AT1G66245,
AT5G39480, ENODL12, AT5G39430, DREB19, AT2G15292, AT5G12940, AT5G28885, TAF7, RHC1A, AT2G05752, SEC5A, AT5G14210, SLP1, VHA-E3, AT4G17780, Cpn60beta2, AT4G36420, AT5G35460, AT4G29770, AT5G55650, AT2G34460, AT1G11730, AT1G66060, UBC11, HSP17.4,
AT5G46920, CYP94B3, AT1G06250, AT5G05710, YLMG1-2, CDC48, AT2G43018, WAK4, RPS18C, TBL5, ATHXK4, BAG5, SUVR4, AT2G45500, AT1G19450, AT2G18721, DDB1B, CYCB2;2, AT3G49320, TMAC2, AT3G61390, AT1G50780, AT1G55530, APD2, AT5G20220,
SOB3, LSM1B, AT1G31150, AT2G45540, YKT61, AT5G10320, AT1G71000, AT3G21590, GTA2, KCS13, AT3G58193, PEX7, VDAC4, AT5G62110, AT3G54085, HIPP20, AT1G26800, ATDOF4.2, AT4G19160, AT4G21820, AT1G33820, AT1G33415, TAA1, AT5G48040, AT3G14981,
MSH3, AT4G25390, AT3G55710, AT5G64830, DGD1, UMAMIT7, XIJ, SRO5, RAN2, HDS, AT3G62260, AT2G23910, RIN3, AT5G14030, AT3G53550, DREB2B, AT2G29070, AT1G14120, AT1G33230, AT3G13140, AT1G02890, AT4G02740, AT2G23834, FUR1, AT1G03140,
AT5G12040, AT5G14011, AT1G48220, AT2G41233, AT2G30550, NF-YB13, AT5G16160, AT1G61097, AT5G22720, AT4G15670, SVL4, SGT1A, AT5G01350, NRPB8A, AT2G04520, AT3G50845, PBA1, AT5G48575, AT1G26730, SPT42, SIS3, FADA, AT2G30615, AT1G47410, AT5G18970,
FER4, AT4G16140, AT5G57210, NPSN11, AT3G49820, SOL1, AT5G46915, AT4G03040, AT1G55230, AT4G22635, CP12-2, HSP90.1, ESP3, MIR850, AT1G14910, AT3G45275, AT5G43440, AT1G30475, AT1G45244, AT1G27410, AT3G43750, AtLEA4-1, SBI1, AT4G29070, MEK1,
PPa1, AT3G20180, AT1G55290, AT4G17616, GORK, AT3G45810, AT5G39090, AT5G19480, RTFL4, AT3G22510, HTB4, SCL14, AT1G35660, AT4G30650, AT1G11900, GSTU1, CYCD1;1, AT3G53960, AT4G20030, CAD2, FaTA, MNP, AtCDC48B, AT3G58820, AT4G20220,
AT3G03320, AT4G33666, TIL2, HSFA7A, AT1G02813, AT2G18670, AT3G17800, AT3G33528, MIR169c, AT5G40981, AT1G53540, AT3G11385, LCR61, AT5G20885, LIL3:2, UGT84A2, AT2G26860, HDA15, AT3G44430, PUB45, AT3G55570, AT5G48480, AT4G09647, AT4G21450, AT5G24810,
AT4G36032, FUS5, AT1G68700, AT1G10717, RPS17, AT3G10860, AT2G43630, AT1G02620, AT1G19210, AT5G40410, ATB' GAMMA, AT2G21480, AT3G23910, AT3G47070, VTI13, AT3G45450, AT5G10695, AT4G21020, AT1G36675, AT2G48060, AT5G08750, RABG3B, GLR2.7, U2A', AT5G41020,
ABCG6, AT2G25330, AT2G05755, AT5G45060, TUA6, UBP26, AT1G48840, AT1G16840, AT4G29905, OPR2, HRD, AT2G04046, SUS6, AT4G10110, AT4G39361, ALMT12, EDA4, AT3G15909, GLY2, AT5G04680, AT1G77550, SR30, AT5G43190, AT2G38840, SAG13,
PBG1, AT2G23093, AT2G02750, ACR12, AT2G43200, AT4G14300, AT5G20736, AT3G23940, ARFC1, PRORP1, MIR169l, AT2G21550, AT1G15250, Hsp70-2, AT3G48240, AT2G01023, DER1, AT2G36930, AT5G38020, AT2G33855, AT2G29930, AT3G49601, PAHX, HMA3, ERH3,
ROPGEF9, AT5G59020, MSH7, YSL4, HSFB4, RSW3, OFP4, AT2G36440, AT4G15660, AT4G12405, AT5G43211, AT5G11410, AT2G39580, AT4G39364, AT3G56740, PHT1;9, MUB6, AT3G13780, HEMC, AT5G03285, KEA6, AT2G17030, AT3G52240, AT3G44190, HINT3,
AT4G12410, CYTC-2, DIP2, AT1G08845, AT1G21050, AT4G37560, AT4G25550, AT1G51410, PRP40C, PUM12, AT2G21980, UCNL, MYB32, RHL41, SKP2A, TPPC, AT2G25910, HEMB1, GLIP5, AT3G55573, AT5G45780, AT1G07190, AT2G36360, AT3G13525, CPK32,
LpxA, AT2G33205, AT1G16230, MIR863, SK19, PUB19, AT2G29820, AT3G16610, PP2-A15, AT1G73380, LSU2, AT5G24250, AT5G22530, AT2G05645, AT2G35360, AT2G46230, AT2G39710, LGT8, AT5G67220, AT4G31890, RPL10B, TOPP1, AT1G12850, AT2G30820, AT1G26510,
LCR37, AT1G22950, HSL2, BRIZ2, PIRL9, RPS2, CYP71B19, AT1G55590, AT5G64640, CUTA, AT1G09150, AT5G21020, AT1G20750, AT5G54095, AT5G49555, AT2G46600, AT5G15550, AT4G39870, UGT72E2, AT5G44900, PHYE, AT3G25750, AT1G50659, AT5G64572, AT3G11070,
AT1G50220, NUP155, NIA1, AT1G59910, AT1G29810, GRIK1, AT1G69730, YAK1, AT2G02900, AT3G25680, AT5G42220, WAVH2, AGAL1, AT5G53720, AT4G35070, AT1G06760, AT1G14990, ROC1, CYP97A3, CAX4, AT2G36885, AT1G28100, PAB1, AT5G61510, AT3G17020,
AT3G60210, TPR2, GolS2, AT1G76840, ATECP31, ECT6, MYB65, PYD1, AT2G03380, RD28, AT5G42740, KIN1, AT4G05631, AT4G09150, AT2G35747, AT5G60160, AT1G78140, AT1G04684, AT3G44140, AT5G51055, AT3G61010, ROPGEF1, AT5G25930, ELIP1, TBL33,
AT3G59930, NRPB6A, AT2G46540, AT4G38500, AT1G67450, AT4G34930, AT4G11911, AT1G07500, AT1G12411, ORTHL, AT5G64170, AT5G01260, EIP9, AT5G14330, AT1G03230, MIR158b, AT2G38900, TOC75-IV, SLP3, AT5G25450, AT5G28320, AT4G26180, AT2G05360, AT1G36992, AT4G21010,
NAC065, AT3G19690, SR45a, AT3G45440, AT5G60700, AT4G01925, AT1G21550, Hop3, ASL15, AT1G20430, LUL2, STOMAGEN, AT5G51440, RHM3, CSD3, AGL94, AT4G02425, AT5G04840, EBF2, AT2G18190, AT3G43623, AT1G12845, SRF3, ftsh10, AT3G10820,
AT2G45060, AT2G14880, AT5G37670, NTMC2T6.1, AT3G58196, TPPJ, AT2G27460, AT3G45577, MC6, AT5G19920, AT5G66150, AT4G12530, AT2G46850, ZPR3, AT3G25210, AGP21, AT1G22110, AT2G43450, AT1G01450, EIN4, AT1G48830, AT4G38560, AT1G62730, AT5G02811, LAC11,
PAP19, NRPD7, AT1G17300, DRP4A, AT1G78310, AT1G66610, AT1G51340, AT5G57887, AT5G49200, AT2G01600, MIR158a, RBL13, AT5G02815, PKP-ALPHA, AT5G25440, CYP86C4, CYCB1;4, PTAC17, AARE, AT5G03710, EMB2107, AT5G66500, AT1G48195, AT5G57747, AT5G37480,
AT1G14070, NIP7;1, ERF71, AT3G54580, AT3G62285, AT1G71810, AT5G02070, AT1G67360, AT1G77620, AT5G23380, AT3G46585, MEE49, AT5G32440, AT3G10815, AT1G66130, FD1, AT5G62030, AT1G03640, AT5G66052, AT4G15260, PRK4, AT4G32790, AT4G19070, AT4G30240, AT3G02500,
AT5G47570, AT5G02725, AT1G31450, PLA2-DELTA, AT1G28510, AT5G55900, AT1G27670, AT5G37490, AT3G54980, AT2G25320, AT1G44608, AT1G48190, AT2G41080, SWEET1, Hop2, AT1G31335, ABCC1, AT2G44530, AT4G28480, AT3G02900, RP2, AT1G64470, TIN1, AT1G29480, AT4G22740,
AT3G46360, AT3G27870, AT4G04690, VIP2, AT5G35960, AT1G54215, AT3G11320, PUR ALPHA-1, AT5G03980, AKR4C8, AT3G15605, AT5G09960, AT5G25100, AT1G26900, AT4G14272, AT2G33585, EMB2765, AT4G26060, AT2G34100, ATHSP22.0, AT1G05430, AT5G13370, AT5G55893, AT4G39520, BI1,
AT3G50940, AT5G60964, AT3G25930, AT1G52820, AT1G49250, AT5G17410, PLA-I{beta]2, WTF1, AT5G08420, AT4G14385, AT4G06479, MGT2, AT1G26740, AT5G06030, PMEI5, ATSAC1, AT3G61389, AT4G03420, AT4G31695, AT3G60540, AT1G09360, AT3G06970, AT5G40645, AT5G46300, CPN10,
AT1G24580, AT2G27710, PDLP8, DL1E, AT4G03120, SKIP4, G3Pp1, AT1G32670, AT4G30825, PCNA2, RAP2.2, AT5G09890, AT1G74130, NDC1, ER-ANT1, AT1G68670, AT2G37900, AT3G44428, ATX1, AT1G70949, AT5G16810, TAF4B, DREB2A, MAPR4, MLO5,
RGLG1, AT1G19140, AT4G39235, AGL51, RH36, PNM1, AT1G47570, RTFL20, AT2G26865, AT4G10780, CRK39, AT4G25885, TRANS11, AT5G15510, UNE1, GL3, AT5G48335, AT1G11110, AT1G14200, AT5G01460, AT4G28430, AT5G63195, AT1G64260, AT1G01910, MIR156g,
FUT12, AT3G20590, AT3G05327, AT3G17780, AT1G70209, AT5G24820, FTSH12, AT3G04000, AT4G18220, AT5G46450, AT5G59610, AT4G28100, EYE, AT3G02690, EXO70H6, AT3G22690, BES1, AT3G17270, AT1G20220, BT5, AT1G26270, Fes1A, AT1G19715, CIPK7, DDB1A,
AT2G45590, AT3G01630, DAZ3, CAX3, AT5G14020, AT5G53100, HSBP, HSP21, AT2G46787, AT2G20560, AT1G73810, AT3G10210, AT2G01710, PAO2, AT5G60150, MAC5A, AT1G12855, AT5G37667, AT1G01920, BTI1, AT4G36750, EMB3141, AT5G42050, AT4G27020, AT3G25580,
AT5G57100, AT2G27580, AT1G66510, AT5G11140, AT1G22190, AT1G45332, PHO1, AT5G07810, AT3G05430, LCR55, PAP17, ENO1, AT4G33660, AT3G45430, AT3G18900, AT2G39415, ECA4, AT5G35160, CYP71B4, TIM17-1, CDC20.1, AT1G73320, AT1G54050, AT3G51730, AT3G26450,
CFM2, AT2G19582, AT2G03020, PGGT-I, AT3G15770, PSK4, CHL-CPN10, AT3G53220, AT2G42710, AT1G45403, AT5G37960, AT1G59725, NEK4, SULTR3;2, AT1G07850, AT4G32610, AT5G23590, AT5G15480, J2, DAC, NEK6, AT3G26855, AT1G22960, AT4G33550, AT3G20530,
GDPD3, AT1G66080, SS2, AT2G34370, AT2G18530, AT2G20950, AT3G04525, AT3G25940, AT1G50770, AT1G21340, AT1G66553, CYP76C4, EMB1241, AT5G04610, AT3G48220, AT5G58787, AT2G30000, PIP3, AT2G38660, AT3G12050, AT1G67540, AT5G13890, CHC1, AT4G12240, AT5G53440,
RGTA2, AT3G62010, AT5G37485, AT2G40095, CYP71B2, AT4G28870, ABCI17, AT5G52010, AT2G34357, AT5G18340, AT1G73040, AT4G05430, LUG, LIS, AT3G30540, AT1G27752, AT5G39460, AT1G62680, AT1G09690, LCV3, AT5G40945, PIP1B, AT1G65050, AT2G19260, SWC2,
AT5G19729, BETA-UP, AT5G63225, AT1G03070, AT5G45775, GAMMA-TIP, UBC1, TOM7-2, AT3G05550, FLA1, AT4G22760, AT5G10690, AT3G58150, AT5G45472, CDKC;1, RPN12b, AT5G44660, AT5G56700, PCL1, STP11, SYN1, AT1G55535, AT4G13070, AT3G10439, MYB3R2,
AT5G41030, AT1G11100, EPR1, STP7, AT2G35450, AT2G03565, MSRB8, AT1G09110, OFP6, AT3G12190, AT5G02240, AT5G56570, TO2, AT2G43160, BZO2H1, SMC6A, HSP23.6-MITO, AT4G33180, AT5G52150, HSA32, MGT9, AT4G04260, AT5G46600, AT5G55980, AT5G23350,
MIR167a, IMS2, AT5G23600, AT1G67365, AT4G26790, MEE8, AT3G11060, AT4G22000, AT4G25690, LHCB4.2, AT4G00342, CCD1, AT5G10880, AT-HSFA7B, AT2G16760, DREB1A, AT1G72190, LHCA1, YAO, AT5G02385, AT5G62360, AT5G58520, AT3G17350, AT3G60710, AT5G35450,
AT1G27090, PI4K GAMMA 7, ROF1, DEG1, AT4G31510, AT5G53710, URE, ABCC12, AT4G23680, PP2C52, AT5G40080, AT5G63830, AT1G59860, AT1G05960, AT2G48130, AT5G55970, AT3G12460, HT1, AT1G65220, AT4G19430, AR192, SNL1, TOM22-I, AT1G16040, RHA1,
SRF2, HSP17.6II, AT1G12790, emb1688, AT4G10050, AT3G63340, MSH1, AT2G43500, AOR, CAD5, AtSPO22, AT2G35900, AT4G13490, SAUR28, RRS1, AT3G47543, AT1G77420, AT5G58530, AT3G21000, WR3, SHB, AT1G71870, ARF13, LACS8, AT5G39770,
SWEET10, SAC3C, AT4G27380, FH, AT5G63290, AT5G37400, RABC2A, AT4G35540, AT2G29510, AT2G29360, AT3G45935, CPN60A, AT-HSFB2B, ASIL1, AT3G54970, AT5G48570, SIP1A, AT5G13130, AT1G72960, GSTF6, HSP60-3A, AT2G47710, BTI2, VPS28-2, AT1G80230,
CYP704A2, AT1G62510, AT5G53110, AT3G01175, BIL4, AT5G44690, PHB3, AT1G13850, NLP7, AT3G50860, AT1G14340, AT2G29500, AT5G05830, AT3G60810, DGAT2, SC35, AT5G50460, AT5G54910, SKIP3, AT2G27700, FBA8, AT1G56145, AT2G32910, AT1G72850, AT5G07970,
HSD3, AT1G30430, PDE345, AT1G56165, AT1G23750, AT2G47630, AT5G54165, SAP10, AT4G34555, AT2G40310, CMT3, AT5G40400, AT5G46900, MGT7, AT4G33985, AT5G62730, AT1G01540, AT5G03435, FEZ, AT1G10040, AT4G19645, AT4G28005, AT2G31985, RABB1a, AT5G20820,
emb2444, OBP4, AT1G16640, AT5G46230, AT3G09440, GTB1, KCS15, PP2-A1, AT4G29580, AT3G05320, AT5G61940, FCLY, CRN, BGAL9, AT1G07885, AT5G49210, AT2G20790, RBL14, AT2G36030, AT5G02540, HSP18.2, AT3G49830, ENODL5, SR34b, AT4G15545,
AT3G01316, AT4G11211, AT4G27652, AT5G33399, AT2G44290, AT1G41820, AT1G48670, AT4G20210, GSTL2, DRT112, ALMT9, XXT3, AT1G06923, AT1G33500, AT1G73900, AT2G41910, AKR4C11, AT5G09910, HSFB2A, LSU3, AT4G38060, AT2G16460, AT1G72660, AT5G42370, AT2G06000,
BGLU28, SK14, Hsp89.1, TBL45, AT3G09980, AT5G65900, cpHsc70-1, AT2G28020, AT2G24513, LCAT3, CRK31, IAA31, AT4G02920, AT5G08300, AT3G18790, AT1G65230, AT5G48760, AT4G20420, AT4G30845, KCO3, SPPL2, AT2G42650, AT1G24130, AT2G35460, GILP,
NLP1, RIP5, AT1G16810, AT5G58510, AT2G26030, NAC2, MYB53, AT5G01881, AT5G18150, PFK7, AT5G20580, AT3G19610, COBL10, AT4G30460, AT5G33300, AT4G27885, PRN, MIR781a, AT5G40810, AT2G39855, GSTU5, AT3G09405, AT1G21350, UGP2, PMDH2,
FTSH6, AT4G10410, AT1G14300, AT4G33980, AT3G12150, AT5G53150, AT5G36228, BOB1, SEC6, WUS, MYB41, AT5G02430, AT1G22270, AT2G36810, TRM3, AT3G15630, CYP94B2, MTM2, AT1G04645, PP2A, AT5G10200, SEP2, FLP1, AT4G36600, USPL1,
AT2G47200, AT4G18660, MIRO2, AT2G39420, AT1G64050, bbx23, MTHSC70-2, PGK, AT2G32750, CAT2, PDX1.2, GSTU10, SAUR27, AT2G20142, AT4G27875, NUP1, NIC2, CIPK15, AT1G72540, GR1, AT1G55980, AT1G20120, AT2G23090, AT3G55646, RAB7A,
AT5G37070, AT3G18779, NdhO, NFXL2, AT1G13350, ARFA1E, AT4G09920, GAE2, ABCG31, AT5G60590, AT4G39230, ABI1, AT3G51320, AT5G57910, SDH1-2, PSRP2, AT1G80780, AT5G46610, AT3G22090, AT1G20760, AT1G76630, AT4G34290, PUM7, GLYR2, AT2G03660,
NdhS, AT1G20570, AT5G03560, AT2G38350, AT4G17585, AT5G03460, AT5G55856, AT1G32610, TOPP7, AT1G80000, AT4G04614, AT2G03770, AT3G61550, AT1G11320, ORS1, ENODL10, AT1G07330, NAC069, UCL1, AT3G57810, AT3G50620, BZR1, AT3G09340, SBPASE, AT2G18780,
AT1G12870, AT3G19520, UGT74D1, AT5G52540, APO3, AT1G29730, Hsp70b, TPR5, AT4G15790, AT1G52540, HSP60, AT1G73560, AT1G28190, AT5G65687, DER2.1, AT3G55700, HSF A4A, AT2G24040, AT5G66080, GPAT8, AT4G21110, AT5G65030, AT3G25550, AT2G44600, GAUT12,
AT4G30490, AT1G74240, AT3G13680, AT1G66090, HSFA1D, AT1G13755, AT4G08910, JAL22, AT5G01445, TRX5, AT4G19045, AT2G30300, HDT4, AT2G42900, EXO70B1, EGY3, AT3G22040, BBX8, CYP71B28, AT4G29640, CNGC14, AT1G74220, AT1G17310, AT3G26115, AT1G32620,
CHL, AT3G47550, J3, AT5G48775, AT3G09020, AT1G52560, RALFL10, AT3G61545, CHR11, AT1G79190, AT4G16745, EMP1, AT3G55795, AT3G62070, ARF1A1C, AT1G32920, AT5G25770, AT2G30810, AT5G03010, AT5G26320, AT5G06550, AT5G41950, FBA6, LBD26, APO2,
TUF, UMAMIT38, AT1G13360, AT5G52970, RPH1, AT2G43620, AT5G63940, AT2G25510, AT4G16550, AT5G56480, CYP96A11, AT5G01160, AT5G03990, AT2G21120, AT5G16170, AT1G21722, CCC1, AT5G42825, AT4G14260, AT4G08230, CPN20, UGT73B2, AT4G18450, HB-8, AT5G51130,
AT3G26510, HSC70-1, NRPB1, AT1G20130, AT2G18720, KCS17, SUS3, SOT7, CYP705A9, PRP39, ZAT6, AT2G17975, AT2G47830, AT5G09655, AT1G02300, AT1G42190, AT2G34300, HSP101, PPAN, AT4G34500, SAM-2, AT1G16940, AT5G47830, AT3G27100, AT1G74875,
AT3G49720, PRF3, AT1G18170, AT2G34450, AT5G59130, AT1G11905, SK18, MGT3, AT4G08267, MYB59, HSP81-3, AT1G23350, AT5G49334, AT4G36988, AT4G10000, BHLH92, AT5G14602, AT3G26890, TOM2A, AT1G75980, AT5G37540, AT5G55840, NF-YB6, HDA08, AT5G26640,
AT1G15405, AT2G14900, AT5G59250, PRR7, MNS3, SDH2-2, NDPK2, AT2G31218, CYP71B34, AT3G26070, AT1G73480, AT1G14570, AT1G64500, AT3G33530, AT2G07687, AT3G27550, NAC016, Cpn60beta3, AT3G27150, AT4G27190, AT3G08960, AT1G22870, AT4G15061, AT1G03730, EXO70B2,
AT3G57880, ABCA4, AT3G54940, AT3G50560, AT3G55240, AT5G12400, AT1G05562, AT1G61100, LTP3, PHB2, AT4G14290, PEPC1, bZIP58, CML37, AT2G47720, FH6, AT3G10540, RPL27, AT4G13992, AT2G02795, HSP17.6A, MBF1C, AT1G29040, AT3G10750, AT3G28530,
ENODL17, AT2G43150, AT1G01760, PHT1;5, AT1G09230, AT5G34882, MEE50, AT1G16635, AT5G47229, AT5G03345, AT1G52590, SCPL11, AT1G61740, AT4G27880, AT5G42560, CYP735A1, RUB3, AT2G37220, PLMT, AT5G58110, AT1G31130, CAD9, AT5G61990, AT1G55200, AT3G24330,
AT1G06810, SNC4, AT1G75340, CYP707A4, AT2G16890, UVR3, SNRK2.2, AT4G39830, AT5G39120, AT5G02450, AT4G23620, AT1G19390, TRX z, TPX1, UBP18, SHI, AT1G52825, COPT6, AT1G26660, AT4G01310, AT1G26400, AT1G13640, BGAL16, RLK902, AT4G08869,
AT4G37022, GA2OX4, AT3G14390, AT1G69030, PnsB1, AT5G61190, AT2G17020, AT5G23480, AT1G08040, AT1G31790, AT1G02816, SNRK2.3, TEL1, PPI1, AT1G63840, AT1G77855, TTL4, GR-RBP5, AT3G42155, AT5G42570, VIM1, AT1G60783, AT4G03480, PRE5, AT1G33925,
AT1G45246, AT1G74320, LAP2, AT1G21770, AT4G26385, RTFL15, MEF7, AT3G01920, CYP96A2, AT5G18065, AT3G02360, AT1G05894, MAP1D, ENODL11, AT3G48400, AT3G04721, VIN3, AT1G44990, AT3G60805, PRR9, AT1G32730, AT4G03250, KAPP, XRCC3, AT3G13310,
GSTF7, AT1G16080, GSTU2, AT4G14390, AT2G26110, AT2G33655, AT1G58170, AT5G61820, AT1G57860, AT1G27480, ATS9, AT3G26630, BSL2, RBP47B, AT1G10330, AT3G44400, AT1G27570, AT1G48950, AT5G19840, scpl50, AGD8, AT1G62010, ABCI11, AT1G79390, AT2G41620,
AT4G39820, GLR1.1, AT1G23160, ACLB-1, AT5G60090, AT3G44700, AT1G77150, ftsh4, GRF8, ECT2, REF6, AT5G54560, AT5G09940, SMAP1, AT2G47210, bZIP42, BAM1, AT1G52630, MED19A, AT4G14270, AT5G18420, AT5G49000, APC7, AT5G08391, AT2G38600,
AT3G04220, MKS1, NIMIN-3, AT1G03560, AT5G42910, ABCC5, AT4G09530, ERF5, AT1G67920, AT5G45630, AT1G15970, PIP1;4, AT4G21310, AT5G63200, AT5G18380, AT4G29980, AT5G28920, AT2G36690, AT4G36648, AT1G68862, AT1G02290, AT5G18040, emb2184, AT1G21281, AT4G39366,
AUG2, DSK2, AT1G45242, CCS, SKIP5, AT4G39925, AT3G15710, AT4G23880, AT3G53840, PUP12, AT2G32820, AT5G57760, UBC7, AT5G19830, MCM8, XCT, IMPA-5, AT1G22170, AT5G46170, VAMP726, GALT1, MYB119, PWP2, MPK12, AT1G62290,
SIC, AT3G01860, IKU2, CDSP32, AT2G33280, AT5G16610, BIOF, AT4G16008, AT2G41160, PPa3, PDF1.4, NF-YC2, AT5G05990, BAT1, AT5G62950, AT4G21445, BAG6, FUM1, EPF2, UBC2, MKP2, AT1G03150, ZAT7, FRS3, AT5G39785,
GolS1, HSP70, AT1G80870, ULI3, AT1G55170, AT5G52780, VPS26B, AT1G07210, AT1G29250, AT4G13550, AT1G35880, EMB2753, AT3G18310, TOC75-III, AT4G32590, PHS1, AT1G28306, AT5G51370, TED7, AT2G24880, AUD1, AT5G53680, AT2G18970, AT4G29520, HSFA2,
AT3G05602, AT3G11770, AT1G50140, MYB67, AT1G77560, AT1G19485, IGMT4, AT1G09421, AT5G15810, PIF4, AT5G33406, AT5G06010, AT5G15805, AT5G24080, AT5G04750, AT3G26782, RER1B, AT1G29090, AT3G02832, AT4G17250, CER7, AT1G72100, AT2G25500, DVL21, AT5G57460,
SLAH2, AT2G20550, AT1G62950, AT1G14190, SYTD, GFAT, ALDH3I1, AT3G62280, AT1G76280, AT5G60260, GSL05, AT4G05240, AT3G51720, AT4G30660, AT5G46970, LOS2, MYB52, CRK12, ASG4, RANBP1, ENODL6, VMA10, URED, AT4G31620, AT4G31060,
AT3G05835, AT4G23510, AT2G26970, AT3G53600, AT3G03610, NUDT12, COX19-2, AT1G51320, AT3G07090, AT5G60963, AT1G03740, DRT111, UBP25, Hsp70-15, MORF1, PSAD-1, AT3G25600, HHP3, DRG1, AT4G27657, AT5G24593, AT3G13070, CXE12, AT1G53050, WRKY9,
AtCDC48C, AT5G64395, OLEO1, CUL2, AGO1, RPB5E, AT1G11990, AT1G72810, TCP8, AT5G14820, AT3G41979, AT5G07650, AT4G30500, AT1G10380, CNGC9, ATA1, AT1G76190, AT2G16870, AT2G36940, SUC1, AT4G32580, AT1G22200, AT1G64210, ASG1, TIP3;1,
FKBP12, AT2G38780, Phox2, POR C, VIIIB, PREP1, HIP1, AT1G78190, SDG2, ETFBETA, PHT1;4, BZIP28, BZIP49, AT4G27890, AT3G26922, PEX13, AT1G66500, RHS6, AT1G24030, AT4G23930, ESD4, AT1G08400, AT3G28270, AT2G21530, AT2G24680,
AT2G30180, AT1G02420, AT5G15940, AT3G46070, ACT7, AT4G02230, AT1G21529, AT3G03773, AT4G36580, COBL2, AT3G48195, APG8A, AT1G62085, SNOR37-2, AT4G28000, AT5G37570, AT2G31620, EIF3G2, CNGC16, GulLO4, EXO70H4, AT2G35345, AT2G13273, IRX14-L, AT5G19270,
AT1G19110, ATAF1, AT4G02910, AT3G26130, AT1G35350, PHB5, AT1G20225, AT4G32960, QWRF7, cpHsc70-2, PSK6, AT1G67785, AT5G18130, emb2411, AT1G16360, HSP81-2, AT2G33735, ABCF2, ACT3, AT3G01850, AT3G46750, HB-7, AT1G55440, PHYA, ORG1,
AT3G25013, AT4G03115, AT4G25370, RIK, AT5G60800, HSP70T-2, AT5G41620, AT3G22022, AT1G68260, ABCB20, AT1G02952, ABCB21, HCF173, AT1G69660, AT1G29820, AT5G60170, AT2G46810, AT5G35320, TPK4, AT2G10450, AT2G25950, AT3G03160, AT5G11810, AT5G42310, AT3G45851,
GH9B7, AT5G17190, PLSP1, KUP7, AT2G41415, NOL, AT1G21560, CYP81D8, AT5G22310, AT1G31485, AT1G20240, AT1G06900, AT4G39290, FPF1, ABCE3, AT4G36430, AT2G35750, CR88, WRKY58, AT2G47530, AT5G23490, AT5G05820, SPP, FIB

Family: S1Falike
Product: S1FA-like DNA-binding protein
GEO sample: GSM1925626
